# Abnormal Retina Outer Nuclear Layer Morphology (MP:0003731)

Organism: Mus musculus
Source: Enrichr library KOMP2 Mouse Phenotypes 2022
Set type: genes associated with a phenotype
Resource: https://www.mousephenotype.org/

Genes (62):
Aak1, Adgrg7, Adipor1, Aif1l, Aph1a, Arl6ip6, Atp13a4, Bmp4, Brd4, Ccdc181, Ccnt2, Cep19, Cidea, Ckap5, Cstb, Ctsh, Dazap2, Dnd1, Efcab14, Eif4h, Eml2, Ginm1, Gins4, Gkap1, Gnb1,
Gngt2, Hibadh, Hmmr, Ino80d, Itgb8, Jcad, Mboat4, Mccc1, Mif4gd, Mpp2, Nek1, Nlrp2, Orai3, Pcif1, Pde4dip, Phlpp1, Pigq, Pkm, Plscr1, Poglut1, Rd3, Rnf44, Rps6kc1, Rspo1, Sirpa,
Slc44a1, Smagp, Sun1, Timm50, Tlcd3b, Trib2, Trim59, Wipi2, Yipf5, Zbtb5, Zfpl1, Zmym2
